Organism: Candidozyma auris
Source: Gene Ontology annotations
Aspect: biological process
Evidence codes: IEA electronic annotation

Genes annotated directly (1):
- B9J08_003385: acts upstream of or within, IEA

GO term: negative regulation of ATP-dependent activity
Any process that stops or reduces the rate of an ATP-dependent activity.
Identifier: GO:0032780
Synonyms: down regulation of ATPase activity; down-regulation of ATPase activity; downregulation of ATPase activity; negative regulation of adenosinetriphosphatase activity; negative regulation of ATPase activity
Parent terms: is a regulation of ATP-dependent activity; is a negative regulation of molecular function
